Organism: Mus musculus
Source: Gene Ontology annotations
Aspect: cellular component
Evidence codes: IDA direct assay; IEA electronic annotation; ISO sequence orthology; ISS sequence or structural similarity

Genes annotated directly (6):
- Arih1 (ariadne RBR E3 ubiquitin protein ligase 1): located in, ISS; IEA; ISO
- Gpx1 (glutathione peroxidase 1): colocalizes with, IEA; ISO
- Lrrk2 (leucine-rich repeat kinase 2): located in, IEA
- Nub1 (negative regulator of ubiquitin-like proteins 1): located in, IDA PMID:26797281
- Sqstm1 (sequestosome 1): located in, ISO; IEA
- Wsb1 (WD repeat and SOCS box-containing 1): located in, IEA

Further genes annotated to more specific terms (3):
- Fbxo7 (F-box protein 7)
- Atf4 (activating transcription factor 4)
- Herpud1 (homocysteine-inducible, endoplasmic reticulum stress-inducible, ubiquitin-like domain member 1)

GO term: Lewy body
Cytoplasmic, spherical inclusion commonly found in damaged neurons, and composed of abnormally phosphorylated, neurofilament proteins aggregated with ubiquitin and alpha-synuclein.
Identifier: GO:0097413
Parent terms: is a inclusion body
Child terms with annotated genes: classical Lewy body (1); Lewy body core (3); Lewy body corona (1)
